PMC2615236__F1
Homo sapiens, Harmonizome dataset PFOCR Pathway Figure Associations 2023

Regulation of IGF-I Function by Proinflammatory Cytokines: At the Interface of Immunology and Endocrinology (Pathway Figure Optical Character Recognition, )

Study: PMC2615236
Link: https://pfocr.wikipathways.org/figures/PMC2615236__F1.html
Set type: pathway

Genes (10):
AKT1, BAD, E2F1, GRB2, IGF1R, MTOR, PDK1, PI3, TSC2, TYR
